Organism: Drosophila melanogaster
Source: Gene Ontology annotations
Aspect: biological process
Evidence codes: IBA biological aspect of ancestor; IDA direct assay; IEA electronic annotation

Genes annotated directly (9):
- mys (myospheroid): involved in, IDA PMID:7924982; IDA PMID:7972082
- mew (multiple edematous wings): involved in, IDA PMID:7972082
- if (inflated): involved in, IDA PMID:7924982; IDA PMID:7972082
- LanA (Laminin A): involved in, IDA PMID:7972082; IEA
- Ilk (Integrin linked kinase): involved in, IBA
- Tig (Tiggrin): involved in, IDA PMID:7924982; IDA PMID:7972082
- LanB2 (Laminin B2): involved in, IDA PMID:7972082
- parvin (parvin): involved in, IBA
- LanB1 (LanB1): involved in, IDA PMID:7972082; IBA

GO term: substrate adhesion-dependent cell spreading
The morphogenetic process that results in flattening of a cell as a consequence of its adhesion to a substrate.
Identifier: GO:0034446
Synonyms: cell spreading during cell substrate adhesion; substrate adhesion dependent cell spreading
Parent terms: is a cell-substrate adhesion
